Organism: Homo sapiens
Source: Harmonizome dataset PFOCR Pathway Figure Associations 2024
Set type: pathway
Association: protein-pathway associations extracted from figures in published literature
Measurement: association by literature curation

Genes (11):
- CCND1 (cyclin D1)
- CDH1 (cadherin 1)
- CDH2 (cadherin 2)
- EGF (epidermal growth factor)
- EGFR (epidermal growth factor receptor)
- GRB2 (growth factor receptor bound protein 2)
- HGF (hepatocyte growth factor)
- MTOR (mechanistic target of rapamycin kinase)
- PTEN (phosphatase and tensin homolog)
- ZEB1 (zinc finger E-box binding homeobox 1)
- ZEB2 (zinc finger E-box binding homeobox 2)

Set: PMC11008420__F1
MicroRNAs: A novel signature in the metastasis of esophageal squamous cell carcinoma (Pathway Figure Optical Character Recognition, )
Study: PMC11008420
Link: https://pfocr.wikipathways.org/figures/PMC11008420__F1.html
